GO term: proline dipeptidase activity
Species: Xenopus laevis
Database: Gene Ontology annotations
Description: Catalysis of the reaction: H2O + a dipeptide with proline at the C-terminal = L-proline + a standard alpha amino acid.
Identifier: GO:0102009
Parent terms: is a dipeptidase activity
Aspect: molecular function
Evidence codes: IEA electronic annotation

Genes annotated directly (2):
- pepd.L (peptidase D L homeolog): enables, IEA
- pepd.S (peptidase D S homeolog): enables, IEA
